Organism: Sus scrofa
Source: Gene Ontology annotations
Aspect: biological process
Evidence codes: IBA biological aspect of ancestor; IEA electronic annotation

Genes annotated directly (3):
- TRMT10A (tRNA methyltransferase 10A): involved in, IBA; IEA
- TRMT10B (tRNA methyltransferase 10B): involved in, IBA
- TRMT5 (tRNA methyltransferase 5): involved in, IBA

GO term: tRNA N1-guanine methylation
The process whereby a guanine in tRNA is methylated at position N1 of the guanine.
Identifier: GO:0002939
Parent terms: is a tRNA methylation
